Organism: Xenopus tropicalis
Source: Gene Ontology annotations
Aspect: biological process
Evidence codes: IEA electronic annotation

Genes annotated directly (1):
- myd88 (myeloid differentiation primary response 88): acts upstream of or within, IEA

GO term: MyD88-dependent toll-like receptor signaling pathway
A toll-like receptor signaling pathway in which the MyD88 adaptor molecule mediates transduction of the signal. Toll-like receptors directly bind pattern motifs from a variety of microbial sources to initiate an innate immune response.
Identifier: GO:0002755
Synonyms: MyD88-dependent TLR signaling pathway; MyD88-dependent toll-like receptor signalling pathway
Parent terms: is a toll-like receptor signaling pathway
